# larval A1-7-innervating LT2/LT3 motor neuron

Organism: Drosophila melanogaster
Source: Alliance of Genome Resources curated wild-type expression

Larval LT2/LT3 motor neuron that innervates the LT2 and LT3 muscles of an abdominal 1-7 segment. It fasciculates with the SNa nerve branch and innervates muscles in the same segment as its soma (Landgraf et al., 1997; Schmid et al, 1999; Hoang and Chiba, 2001; Kim et al., 2009).

Genes expressed here (1):
- gsb-n (gooseberry-neuro): (embryonic stage 16, in situ reporter) PMID:23886579; (embryonic stage 14, in situ reporter) PMID:23886579; 1 more

Identifier: FBbt:00110266
Synonyms: A1-7 MN-LT2; A1-7 MN22/23-Ib
Parent terms: is a larval abdominal NB2-2 primary motor neuron; is a abdominal segment motor neuron; is a larval A1-7-innervating SN motor neuron; is a larval LT2/LT3 motor neuron
